Organism: Homo sapiens
Source: Harmonizome dataset GO Biological Process Annotations
Set type: biological process
Association: gene-biological process associations from curated gene annotations
Measurement: association by literature curation

Genes (7):
BARD1, CDK5, PARK7, RANGAP1, SOX4, SP100, TXN

Gene set: negative regulation of protein export from nucleus
Any process that stops, prevents, or reduces the frequency, rate or extent of the directed movement of proteins from the nucleus into the cytoplasm. (Gene Ontology, GO_0046826)
Link: http://amigo.geneontology.org/amigo/term/GO:0046826
